Compartment Syndromes
Homo sapiens, Harmonizome dataset CTD Gene-Disease Associations

Link: http://ctdbase.org/detail.go?type=disease&acc=MESH:D003161
Set type: disease
Association: gene-disease associations by manual literature curation
Measurement: association by literature curation

Genes (43):
- HPX (hemopexin)
- JUN (Jun proto-oncogene, AP-1 transcription factor subunit)
- CAT (catalase)
- FOS (Fos proto-oncogene, AP-1 transcription factor subunit)
- CRP (C-reactive protein)
- TNF (tumor necrosis factor)
- ABCB1 (ATP binding cassette subfamily B member 1)
- VCAM1 (vascular cell adhesion molecule 1)
- MAPK3 (mitogen-activated protein kinase 3)
- IL6 (interleukin 6)
- EGR1 (early growth response 1)
- PDGFB (platelet derived growth factor subunit B)
- IRF9 (interferon regulatory factor 9)
- PRKCB (protein kinase C beta)
- PTK2 (protein tyrosine kinase 2)
- MAPK14 (mitogen-activated protein kinase 14)
- MAP2K2 (mitogen-activated protein kinase kinase 2)
- AKT1 (AKT serine/threonine kinase 1)
- BDNF (brain derived neurotrophic factor)
- CYP3A4 (cytochrome P450 family 3 subfamily A member 4)
- CTNNB1 (catenin beta 1)
- SPP1 (secreted phosphoprotein 1)
- CASP3 (caspase 3)
- FOSL2 (FOS like 2, AP-1 transcription factor subunit)
- MAP2K1 (mitogen-activated protein kinase kinase 1)
- FAS (Fas cell surface death receptor)
- VEGFA (vascular endothelial growth factor A)
- FGF2 (fibroblast growth factor 2)
- AGT (angiotensinogen)
- DUSP1 (dual specificity phosphatase 1)
- FOSB (FosB proto-oncogene, AP-1 transcription factor subunit)
- SLC22A6 (solute carrier family 22 member 6)
- NFKB1 (nuclear factor kappa B subunit 1)
- BMP1 (bone morphogenetic protein 1)
- TGFBR2 (transforming growth factor beta receptor 2)
- CYP2C9 (cytochrome P450 family 2 subfamily C member 9)
- CSAD (cysteine sulfinic acid decarboxylase)
- RAC1 (Rac family small GTPase 1)
- IL10 (interleukin 10)
- CCN1 (cellular communication network factor 1)
- RELA (RELA proto-oncogene, NF-kB subunit)
- MAPK1 (mitogen-activated protein kinase 1)
- GSK3B (glycogen synthase kinase 3 beta)
